Organism: Homo sapiens
Source: Enrichr library PFOCR Pathways 2023
Set type: genes read from a pathway figure of a published paper
Resource: https://pfocr.wikipathways.org/

Genes (37):
- AK2 (adenylate kinase 2)
- BDNF (brain derived neurotrophic factor)
- BRAF (B-Raf proto-oncogene, serine/threonine kinase)
- CASP1 (caspase 1)
- CASP2 (caspase 2)
- DAXX (death domain associated protein)
- DUSP1 (dual specificity phosphatase 1)
- DUSP10 (dual specificity phosphatase 10)
- ECSIT (ECSIT signaling integrator)
- EGF (epidermal growth factor)
- ELK1 (ETS transcription factor ELK1)
- FAS (Fas cell surface death receptor)
- FLNA (filamin A)
- GADD45A (growth arrest and DNA damage inducible alpha)
- GCK (glucokinase)
- GNA12 (G protein subunit alpha 12)
- GRB2 (growth factor receptor bound protein 2)
- HEPH (hephaestin)
- JUN (Jun proto-oncogene, AP-1 transcription factor subunit)
- MAP3K12 (mitogen-activated protein kinase kinase kinase 12)
- MAPK1 (mitogen-activated protein kinase 1)
- MAPK10 (mitogen-activated protein kinase 10)
- MAPK12 (mitogen-activated protein kinase 12)
- MAPK13 (mitogen-activated protein kinase 13)
- MAPT (microtubule associated protein tau)
- MAX (MYC associated transcriptional regulator X)
- NRAS (NRAS proto-oncogene, GTPase)
- OGN (osteoglycin)
- PAK1 (p21 (RAC1) activated kinase 1)
- PPP3CC (protein phosphatase 3 catalytic subunit gamma)
- PRKACA (protein kinase cAMP-activated catalytic subunit alpha)
- PRKCH (protein kinase C eta)
- RASGRP1 (RAS guanyl releasing protein 1)
- SET (SET nuclear proto-oncogene)
- SRF (serum response factor)
- TAB1 (TGF-beta activated kinase 1 (MAP3K7) binding protein 1)
- TMEM37 (transmembrane protein 37)

Gene list: PMC4411413 SF2
Study: PMC4411413
